Cpaapa
Caenorhabditis elegans, Alliance of Genome Resources curated wild-type expression

Embryonic cell of lineage Cpaapa fuses into embryonic large hypodermal syncytium hyp7.

Identifier: WBbt:0005886
Parent terms: is a embryonic cell; is a hyp7 precursor cell

Genes expressed here (4):
- elt-3 (Transcription factor elt-3): (Nematoda Life Stage, immunohistochemistry) PMID:10191044
- lin-14 (Protein lin-14): (Nematoda Life Stage, immunohistochemistry) PMID:2922060; (Nematoda Life Stage, immunohistochemistry) PMID:1916265
- nhr-2 (Nuclear hormone receptor family member nhr-2): (Nematoda Life Stage, immunohistochemistry) PMID:9133437
- pal-1 (Homeobox protein pal-1): (Nematoda Life Stage, immunohistochemistry) PMID:11133155
